Disease: dimethylglycine dehydrogenase deficiency
Species: Mus musculus
Database: Alliance of Genome Resources disease annotations
Description: An amino acid metabolic disorder that is characterized by a fish-like odor, chronic fatigue, and increased level of the muscle form of creatine kinase in serum and that has material basis in homozygous mutation in the DMGDH gene on chromosome 5q14.
Identifier: DOID:0081446
Synonyms: DMG dehydrogenase deficiency; DMGDHD; DMGDH Deficiency; DMGDH-RELATED CONDITION
Parent terms: is a autosomal recessive disease; is a amino acid metabolic disorder
Evidence codes: IEA electronic annotation

Associated genes (1):
- Dmgdh (dimethylglycine dehydrogenase precursor): implicated via orthology, IEA based on DMGDH (Hsa), Y37E3.17 (Cel)
